GO term: fructose 2,6-bisphosphate metabolic process
Species: Saccharomyces cerevisiae S288C
Database: Gene Ontology annotations
Description: The chemical reactions and pathways involving fructose 2,6-bisphosphate. The D enantiomer is an important regulator of the glycolytic and gluconeogenic pathways. It inhibits fructose 1,6-bisphosphatase and activates phosphofructokinase.
Identifier: GO:0006003
Synonyms: fructose 2,6-bisphosphate metabolism
Parent terms: is a organophosphate metabolic process; is a carbohydrate derivative metabolic process
Aspect: biological process
Evidence codes: IBA biological aspect of ancestor; IEA electronic annotation; IMP mutant phenotype; NAS non-traceable author statement

Genes annotated directly (4):
- FBP26 (fructose-2,6-bisphosphatase): involved in, IEA; IBA
- PFK27 (6-phosphofructo-2-kinase): involved in, IMP PMID:8861205; IEA; IBA
- YLR345W (bifunctional fructose-2,6-bisphosphate 2-phosphatase/6-phosphofructo-2-kinase): involved in, NAS PMID:15494396; IEA; IBA
- PFK26 (6-phosphofructo-2-kinase): involved in, IMP PMID:1657152; IEA; IBA
